Organism: Homo sapiens
Source: Human Phenotype Ontology gene annotations

Genes with this phenotype in their diseases (97):
- FANCC (FA complementation group C): Fanconi anemia (ORPHA:84, occasional)
- SEMA3E (semaphorin 3E): CHARGE syndrome (ORPHA:138, occasional)
- WBP11 (WW domain binding protein 11): vertebral, cardiac, tracheoesophageal, renal, and limb defects (OMIM:619227, 6/12)
- XRCC2 (X-ray repair cross complementing 2): Fanconi anemia (ORPHA:84, occasional)
- GTF2IRD2 (GTF2I repeat domain containing 2): Williams syndrome (ORPHA:904, occasional)
- BAZ1B (bromodomain adjacent to zinc finger domain 1B): Williams syndrome (ORPHA:904, occasional)
- SCAF4 (SR-related CTD associated factor 4): Fliedner-Zweier syndrome (OMIM:620511, 1/7)
- VPS37D (VPS37D subunit of ESCRT-I): Williams syndrome (ORPHA:904, occasional)
- EIF4H (eukaryotic translation initiation factor 4H): Williams syndrome (ORPHA:904, occasional)
- METTL27 (methyltransferase like 27): Williams syndrome (ORPHA:904, occasional)
- PROKR2 (prokineticin receptor 2): Septo-optic dysplasia spectrum (ORPHA:3157, occasional)
- SALL1 (spalt like transcription factor 1): Townes-Brocks syndrome 1 (OMIM:107480, 1/8)
- TERT (telomerase reverse transcriptase): Dyskeratosis congenita (ORPHA:1775, frequent)
- RFWD3 (ring finger and WD repeat domain 3): Fanconi anemia (ORPHA:84, occasional)
- OTX2 (orthodenticle homeobox 2): Septo-optic dysplasia spectrum (ORPHA:3157, occasional)
- FBN2 (fibrillin 2): Congenital contractural arachnodactyly (ORPHA:115, occasional)
- LMBRD1 (LMBR1 domain containing 1): methylmalonic aciduria and homocystinuria type cblF (OMIM:277380, 1/12)
- TYMS (thymidylate synthetase): Dyskeratosis congenita (ORPHA:1775, frequent)
- SLX4 (SLX4 structure-specific endonuclease subunit): Fanconi anemia (ORPHA:84, occasional)
- ACD (ACD shelterin complex subunit and telomerase recruitment factor): Dyskeratosis congenita (ORPHA:1775, frequent)
- MID1 (midline 1): Opitz GBBB syndrome (ORPHA:2745, occasional)
- RET (ret proto-oncogene): Renal agenesis, bilateral (ORPHA:1848, frequent)
- NPM1 (nucleophosmin 1): Dyskeratosis congenita (ORPHA:1775, frequent)
- FANCF (FA complementation group F): Fanconi anemia (ORPHA:84, occasional)
- DNAJC30 (DnaJ heat shock protein family (Hsp40) member C30): Williams syndrome (ORPHA:904, occasional)
- TMEM270 (transmembrane protein 270): Williams syndrome (ORPHA:904, occasional)
- POLR1D (RNA polymerase I and III subunit D): Treacher-Collins syndrome (ORPHA:861, occasional)
- POLA1 (DNA polymerase alpha 1, catalytic subunit): X-linked intellectual disability, van Esch type (OMIM:301030, 1/9)
- FANCD2 (FA complementation group D2): Fanconi anemia complementation group D2 (OMIM:227646, 1/29); Fanconi anemia (ORPHA:84, occasional)
- ZIC3 (Zic family zinc finger 3): VACTERL association, X-linked, with or without hydrocephalus (OMIM:314390, 11/11)
- LIMK1 (LIM domain kinase 1): Williams syndrome (ORPHA:904, occasional)
- POLR1B (RNA polymerase I subunit B): Treacher-Collins syndrome (ORPHA:861, occasional)
- UBE2T (ubiquitin conjugating enzyme E2 T): Fanconi anemia (ORPHA:84, occasional)
- BRCA1 (BRCA1 DNA repair associated): Fanconi anemia (ORPHA:84, occasional)
- DKC1 (dyskerin pseudouridine synthase 1): Dyskeratosis congenita (ORPHA:1775, frequent)
- BRIP1 (BRCA1 interacting DNA helicase 1): Fanconi anemia (ORPHA:84, occasional)
- FANCB (FA complementation group B): Fanconi anemia complementation group B (OMIM:300514, 1/6); VACTERL with hydrocephalus (ORPHA:3412, very frequent); Fanconi anemia (ORPHA:84, occasional)
- MAD2L2 (mitotic arrest deficient 2 like 2): Fanconi anemia (ORPHA:84, occasional)
- ELN (elastin): Williams syndrome (ORPHA:904, occasional)
- TBL2 (transducin beta like 2): Williams syndrome (ORPHA:904, occasional)
- ITGA8 (integrin subunit alpha 8): Renal agenesis, bilateral (ORPHA:1848, frequent)
- CLIP2 (CAP-Gly domain containing linker protein 2): Williams syndrome (ORPHA:904, occasional)
- CYBC1 (cytochrome b-245 chaperone 1): Chronic granulomatous disease (ORPHA:379, very frequent)
- STX1A (syntaxin 1A): Williams syndrome (ORPHA:904, occasional)
- FANCL (FA complementation group L): Fanconi anemia complementation group L (OMIM:614083, 2/3); Fanconi anemia (ORPHA:84, occasional)
- FANCI (FA complementation group I): Fanconi anemia (ORPHA:84, occasional)
- UBA2 (ubiquitin like modifier activating enzyme 2): ACCES syndrome (OMIM:619959, 1/1)
- WRAP53 (WD repeat containing antisense to TP53): Dyskeratosis congenita (ORPHA:1775, frequent)
- BUD23 (BUD23 rRNA methyltransferase and ribosome maturation factor): Williams syndrome (ORPHA:904, occasional)
- USB1 (U6 snRNA biogenesis phosphodiesterase 1): Dyskeratosis congenita (ORPHA:1775, frequent)
- GTF2I (general transcription factor IIi): Williams syndrome (ORPHA:904, occasional)
- RAD51 (RAD51 recombinase): Fanconi anemia (ORPHA:84, occasional)
- TERC (telomerase RNA component): Dyskeratosis congenita (ORPHA:1775, frequent)
- ERCC4 (ERCC excision repair 4, endonuclease catalytic subunit): Fanconi anemia (ORPHA:84, occasional)
- MYCN (MYCN proto-oncogene, bHLH transcription factor): Feingold syndrome type 1 (OMIM:164280)
- RTEL1 (regulator of telomere elongation helicase 1): Dyskeratosis congenita (ORPHA:1775, frequent)
- CYBB (cytochrome b-245 beta chain): Chronic granulomatous disease (ORPHA:379, very frequent)
- SOX2 (SRY-box transcription factor 2): Anophthalmia/microphthalmia-esophageal atresia syndrome (ORPHA:77298, very frequent); Septo-optic dysplasia spectrum (ORPHA:3157, occasional)
- NCF4 (neutrophil cytosolic factor 4): Chronic granulomatous disease (ORPHA:379, very frequent)
- FOXF1 (forkhead box F1): alveolar capillary dysplasia with misalignment of pulmonary veins (OMIM:265380, 1/14); Congenital alveolar capillary dysplasia (ORPHA:210122, occasional)
- GTF2IRD1 (GTF2I repeat domain containing 1): Williams syndrome (ORPHA:904, occasional)
- NOP10 (NOP10 ribonucleoprotein): Dyskeratosis congenita (ORPHA:1775, frequent)
- WNT7A (Wnt family member 7A): Phocomelia, Schinzel type (ORPHA:2879, occasional)
- TCOF1 (treacle ribosome biogenesis factor 1): Treacher-Collins syndrome (ORPHA:861, occasional)
- SOX3 (SRY-box transcription factor 3): Septo-optic dysplasia spectrum (ORPHA:3157, occasional)
- RFC2 (replication factor C subunit 2): Williams syndrome (ORPHA:904, occasional)
- FGF20 (fibroblast growth factor 20): Renal agenesis, bilateral (ORPHA:1848, frequent)
- FANCE (FA complementation group E): Fanconi anemia (ORPHA:84, occasional)
- RAD51C (RAD51 paralog C): Fanconi anemia (ORPHA:84, occasional)
- GREB1L (GREB1 like retinoic acid receptor coactivator): Renal agenesis, bilateral (ORPHA:1848, frequent)
- CEP295 (centrosomal protein 295): Seckel syndrome 11 (OMIM:620767, 1/4)
- PARN (poly(A)-specific ribonuclease): Dyskeratosis congenita (ORPHA:1775, frequent)
- PDGFRB (platelet derived growth factor receptor beta): Infantile myofibromatosis (ORPHA:2591, occasional)
- NCF2 (neutrophil cytosolic factor 2): Chronic granulomatous disease (ORPHA:379, very frequent)
- PALB2 (partner and localizer of BRCA2): Fanconi anemia (ORPHA:84, occasional)
- BRCA2 (BRCA2 DNA repair associated): Fanconi anemia (ORPHA:84, occasional)
- CTC1 (CST telomere replication complex component 1): Dyskeratosis congenita (ORPHA:1775, frequent)
- CYBA (cytochrome b-245 alpha chain): Chronic granulomatous disease (ORPHA:379, very frequent)
- FGFR1 (fibroblast growth factor receptor 1): Septo-optic dysplasia spectrum (ORPHA:3157, occasional)
- FANCM (FA complementation group M): Fanconi anemia (ORPHA:84, occasional)
- SLC12A2 (solute carrier family 12 member 2): Delpire-McNeill syndrome (OMIM:619083, 1/6)
- FANCG (FA complementation group G): Fanconi anemia (ORPHA:84, occasional)
- NOTCH3 (notch receptor 3): Infantile myofibromatosis (ORPHA:2591, occasional)
- HOXD13 (homeobox D13): VACTERL/VATER association (ORPHA:887, frequent)
- TINF2 (TERF1 interacting nuclear factor 2): Dyskeratosis congenita (ORPHA:1775, frequent)
- NCF1 (neutrophil cytosolic factor 1): Williams syndrome (ORPHA:904, occasional); Chronic granulomatous disease (ORPHA:379, very frequent)
- NHP2 (NHP2 ribonucleoprotein): Dyskeratosis congenita (ORPHA:1775, frequent)
- POLR1C (RNA polymerase I and III subunit C): Treacher-Collins syndrome (ORPHA:861, occasional)
- ARNT2 (aryl hydrocarbon receptor nuclear translocator 2): Septo-optic dysplasia spectrum (ORPHA:3157, occasional)
- WNT9B (Wnt family member 9B): Renal agenesis, bilateral (ORPHA:1848, frequent)
- FKBP6 (FKBP prolyl isomerase family member 6 (inactive)): Williams syndrome (ORPHA:904, occasional)
- PAICS (phosphoribosylaminoimidazole carboxylase and phosphoribosylaminoimidazolesuccinocarboxamide synthase): PHOSPHORIBOSYLAMINOIMIDAZOLE CARBOXYLASE DEFICIENCY (OMIM:619859, 1/2)
- FANCA (FA complementation group A): Fanconi anemia (ORPHA:84, occasional)
- CHD7 (chromodomain helicase DNA binding protein 7): CHARGE syndrome (ORPHA:138, occasional); CHARGE syndrome (OMIM:214800, 10/55)
- HESX1 (HESX homeobox 1): Septo-optic dysplasia spectrum (ORPHA:3157, occasional)
- FAAP100 (FA core complex associated protein 100): Fanconi anemia complementation group X (OMIM:621258, 1/3); Fanconi anemia (ORPHA:84, occasional)
- GFRA1 (GDNF family receptor alpha 1): Renal agenesis, bilateral (ORPHA:1848, frequent)

Phenotype: Tracheoesophageal fistula
An abnormal connection (fistula) between the esophagus and the trachea.
Identifier: HP:0002575
Parent terms: is a Abnormal esophagus morphology; is a Abnormal tracheal morphology
